GO term: cannabinoid signaling pathway
Species: Gallus gallus
Database: Gene Ontology annotations
Description: A G protein-coupled receptor signaling pathway initiated by a cannabinoid binding to its receptor on the cell surface, and ending with the regulation of a downstream cellular process, e.g. transcription. Cannabinoids are a class of diverse chemical compounds that include the endocannabinoids and the phytocannabinoids.
Identifier: GO:0038171
Synonyms: cannabinoid receptor signaling pathway; cannabinoid-activated signaling pathway; cannabinoid-mediated signaling pathway
Parent terms: is a G protein-coupled receptor signaling pathway
Aspect: biological process
Evidence codes: IEA electronic annotation

Genes annotated directly (3):
- CNR2 (cannabinoid receptor 2): involved in, IEA
- GPR55 (G protein-coupled receptor 55): involved in, IEA
- CNR1 (cannabinoid receptor 1): involved in, IEA
